GO Molecular Function 2026
Organism: Homo sapiens
Source: Enrichr
Each entry lists genes annotated to a Gene Ontology molecular function.

Metal Cation:Monoatomic Cation Antiporter Activity (GO:0140828): SLC11A1, SLC30A1, SLC41A1, SLC41A3, SLC4A8, SLC8B1
Oxidoreductase Act, Resulting in the Red of Mol Oxygen to Two Molecules of Water (GO:0016717): DEGS1, DEGS2, FADS1, FADS2, FADS3, FADS6, PEDS1
Glycosylceramidase Activity (GO:0017042): GALC, GBA1, GBA2, GBA3, LCT
Thiamine Transmembrane Transporter Activity (GO:0015234): SLC19A2, SLC19A3, SLC22A2, SLC25A19, SLC44A4, SLC47A1
Alkaline Phosphatase Activity (GO:0004035): ALPG, ALPI, ALPL, ALPP, CILP, CILP2
Calcium Sensitive Guanylate Cyclase Activator Activity (GO:0008048): GUCA1A, GUCA1B, GUCA1C, NCS1, RCVRN
P-type Potassium Transmembrane Transporter Activity (GO:0008556): ATP12A, ATP1A1, ATP1A2, ATP1A3, ATP1A4, ATP1B1, ATP4A, ATP4B
P-type Sodium Transporter Activity (GO:0008554): ATP12A, ATP1A1, ATP1A2, ATP1A3, ATP1A4, ATP1B1, ATP4A
P-type Sodium:Potassium-Exchanging Transporter Activity (GO:0005391): ATP12A, ATP1A1, ATP1A2, ATP1A3, ATP1A4, ATP1B1, ATP4A
Pyruvate Transmembrane Transporter Activity (GO:0050833): MPC1, MPC1L, MPC2, SLC16A11, SLC16A3, SLC16A7
Bubble DNA Binding (GO:0000405): ABL1, BLM, ERCC5, HMGB1, NEIL3, RECQL4, WRN, XPC
Histone H2A Ubiquitin Ligase Activity (GO:0141053): BARD1, BRCA1, PCGF3, PCGF5, RNF168, RNF2, TRIM37, UBR2
Peptidoglycan Immune Receptor Activity (GO:0016019): CD14, PGLYRP1, PGLYRP2, PGLYRP3, PGLYRP4
Peptidyl-proline 4-Dioxygenase Activity (GO:0031545): EGLN1, EGLN2, EGLN3, P4HA1, P4HA2, P4HA3, P4HB
Peptidyl-tRNA Hydrolase Activity (GO:0004045): ETF1, MRPL58, MTRFR, PTRH1, PTRH2
Peroxisome Targeting Sequence Binding (GO:0000268): BABAM2, PEX19, PEX39, PEX5, PEX5L, PEX7
Interferon Receptor Activity (GO:0004904): IFNAR1, IFNAR2, IFNGR1, IFNGR2, IL22RA1
Telethonin Binding (GO:0031433): BMP10, CSRP3, KCNE1, MYOZ1, MYOZ2, MYOZ3, TTN
Phosphatidic Acid Transfer Activity (GO:1990050): PITPNC1, PLTP, PRELID1, PRELID2, PRELID3A, PRELID3B, TRIAP1
Guanylate Cyclase Activator Activity (GO:0030250): GUCA1A, GUCA1B, GUCA1C, GUCA2A, GUCA2B, NCS1, RCVRN
Patched Binding (GO:0005113): BBS1, CAV1, CCNB1, DHH, IHH, SHH, SMO
Phosphatidylinositol 3-Kinase Inhibitor Activity (GO:0141039): ATG14, PIK3IP1, RUBCN, TRIM27, WASHC1, WDR81, WDR91
Histone Ubiquitin Ligase Activity (GO:0140852): DTX3L, HUWE1, MSL2, RNF168, UBR2, UHRF1
Oxidoreductase Activity, Acting on the CH-CH Group of Donors, With a Flavin as Acceptor (GO:0052890): ACAD10, ACAD11, ACAD8, ACAD9, ACADM, ACADS, ACADSB, ACADVL
Phosphatidylinositol Phosphate Phosphatase Activity (GO:0052866): INPP5F, INPP5K, OCRL, PTEN, SACM1L, SYNJ1, SYNJ2
Phosphatidylinositol-3,4,5-trisphosphate 5-Phosphatase Activity (GO:0034485): INPP5D, INPP5J, INPP5K, INPPL1, SYNJ1, SYNJ2
Phosphatidylinositol-3,5-bisphosphate 5-Phosphatase Activity (GO:0043813): FIG4, OCRL, PIKFYVE, SYNJ1, SYNJ2
Phosphatidylinositol-4,5-bisphosphate 5-Phosphatase Activity (GO:0004439): INPP5B, INPP5E, INPP5J, INPP5K, OCRL, SYNJ1, SYNJ2
SUMO-specific Endopeptidase Activity (GO:0070139): SENP1, SENP2, SENP5, SENP6, SENP7
FATZ Binding (GO:0051373): ACTN2, MYOZ1, MYOZ2, MYOZ3, TCAP
Phosphatidylserine Transfer Activity (GO:0140343): OSBPL10, OSBPL11, OSBPL5, OSBPL6, OSBPL8, OSBPL9
Phosphatidylserine-phosphatidylinositol-4-phosphate Exchange Activity (GO:0160270): OSBPL10, OSBPL11, OSBPL5, OSBPL6, OSBPL8, OSBPL9
Phosphotransferase Activity, Nitrogenous Group as Acceptor (GO:0016775): CKB, CKM, CKMT1A, CKMT2, MAP4K4, NME1, NME2
NEDD8 Transferase Activity (GO:0019788): MDM2, RBX1, RNF7, UBA3, UBE2F, UBE2M
Poly(G) Binding (GO:0034046): ATXN1, DAZAP1, FMR1, HNRNPDL, HNRNPU, MCRS1, PATL1, PNPT1
ADP-D-ribose Modification-Dependent Protein Binding (GO:0160002): APLF, CGAS, CHD1L, HTATSF1, MACROH2A1, PARP2, XRCC1
Poly-ADP-D-ribose Modification-Dependent Protein Binding (GO:0160004): CGAS, CHD1L, HTATSF1, MACROH2A1, PARP2
Fructose-2,6-bisphosphate 2-Phosphatase Activity (GO:0004331): PFKFB1, PFKFB2, PFKFB3, PFKFB4, TIGAR
Pre-mRNA 3'-Splice Site Binding (GO:0030628): SLU7, U2AF1, U2AF1L4, U2AF2, ZRSR2
Prenyl Diphosphate Synthase Activity (GO:0120531): COX10, DHDDS, FDPS, GGPS1, NUS1, PDSS1, PDSS2
